Organism: Homo sapiens
Source: Enrichr library Virus-Host PPI P-HIPSTer 2020
Set type: human proteins that interact, or are predicted to interact, with a virus or viral protein
Resource: http://phipster.org/

Genes (16):
ATM, GRB2, ARHGEF4, YWHAH, YWHAB, SFN, YWHAQ, SRC, NPM1, BAG3, YWHAG, YWHAE, STAT3, YWHAZ, STAT1, SUMO2

Set: Human enterovirus C118 2A
